Organism: Homo sapiens
Source: Biocyc, Enrichment Map gene sets

Genes (5):
- ASMT (acetylserotonin O-methyltransferase)
- TPH1 (tryptophan hydroxylase 1)
- DDC (dopa decarboxylase)
- TPH2 (tryptophan hydroxylase 2)
- AANAT (aralkylamine N-acetyltransferase)

Pathway: serotonin and melatonin biosynthesis
Identifier: PWY-6030
